# withdrawal disorder

Organism: Homo sapiens
Source: Rat Genome Database disease ontology annotations
Evidence codes: EXP inferred from experiment; IAGP association of genotype and phenotype; IDA direct assay; IEP expression pattern; ISO sequence orthology

A substance-related disorder that occurs upon the abrupt discontinuation/separation or a decrease in dosage of the intake of medications, recreational drugs, and alcohol.

Genes annotated directly (85):
- PPP1R1B (protein phosphatase 1 regulatory inhibitor subunit 1B): treatment, ISO PMID:25604667
- RHOA (ras homolog family member A): EXP from CTD PMID:30158054
- FMR1 (fragile X messenger ribonucleoprotein 1): ISO PMID:24810662
- BDNF (brain derived neurotrophic factor): EXP from CTD PMID:12574402; ISO PMID:25392083 | treatment, ISO PMID:24682499
- SLC6A1 (solute carrier family 6 member 1): EXP from CTD PMID:14598306; ISO PMID:15976529
- POMC (proopiomelanocortin): EXP from CTD PMID:15689546
- GRIA2 (glutamate ionotropic receptor AMPA type subunit 2): EXP from CTD PMID:12511956
- HCRT (hypocretin neuropeptide precursor): EXP from CTD PMID:20738730 | severity, IEP PMID:21621370
- PDYN (prodynorphin): ISO PMID:30818133; ISO PMID:9045086
- FAAH (fatty acid amide hydrolase): EXP from CTD PMID:18705688
- CAMK4 (calcium/calmodulin dependent protein kinase IV): ISO PMID:11181917
- CACNA1I (calcium voltage-gated channel subunit alpha1 I): treatment, ISO PMID:25871318
- IFNA2 (interferon alpha 2): EXP from CTD PMID:2449543
- CRH (corticotropin releasing hormone): EXP from CTD PMID:12968131; ISO PMID:12782395
- GNAO1 (G protein subunit alpha o1): EXP from CTD PMID:12199159
- CHRNA7 (cholinergic receptor nicotinic alpha 7 subunit): EXP from CTD PMID:18184829
- PRKG2 (protein kinase cGMP-dependent 2): severity, ISO PMID:23113297
- GNAS (GNAS complex locus): EXP from CTD PMID:12199159
- NR3C1 (nuclear receptor subfamily 3 group C member 1): IAGP PMID:27397864
- PNOC (prepronociceptin): EXP from CTD PMID:10680585
- CHRNA6 (cholinergic receptor nicotinic alpha 6 subunit): EXP from CTD PMID:19644040
- ADORA1 (adenosine A1 receptor): EXP from CTD PMID:16226742
- OPRM1 (opioid receptor mu 1): severity, IAGP PMID:26692286
- HTR2A (5-hydroxytryptamine receptor 2A): IAGP PMID:19060480; ISO PMID:18801381; ISO PMID:26031442 | treatment, ISO PMID:12398913; ISO PMID:28082900
- SMAD5 (SMAD family member 5): EXP from CTD PMID:30158054
- PER1 (period circadian regulator 1): EXP from CTD PMID:20738730
- KDM4C (lysine demethylase 4C): susceptibility, IAGP PMID:22072270
- HRH2 (histamine receptor H2): EXP from CTD PMID:8870037
- CREB1 (cAMP responsive element binding protein 1): EXP from CTD PMID:18596687; ISO PMID:11181917; ISO PMID:11331423; 6 more | sexual dimorphism, ISO PMID:31042569 | treatment, ISO PMID:18772347; ISO PMID:24682499; ISO PMID:29713956
- ARL6IP5 (ARF like GTPase 6 interacting protein 5): EXP from CTD PMID:21600884
- CNR1 (cannabinoid receptor 1): EXP from CTD PMID:18705688
- COMT (catechol-O-methyltransferase): susceptibility, IAGP PMID:11900601
- AVP (arginine vasopressin): EXP from CTD PMID:4040330; ISO PMID:21677651
- CHRNA5 (cholinergic receptor nicotinic alpha 5 subunit): EXP from CTD PMID:18184829
- OPRL1 (opioid related nociceptin receptor 1): EXP from CTD PMID:11027224
- TH (tyrosine hydroxylase): ISO PMID:20973778
- ARC (activity regulated cytoskeleton associated protein): ISO PMID:19262551; ISO PMID:27730515
- MAPK1 (mitogen-activated protein kinase 1): EXP from CTD PMID:17549049; ISO PMID:23035088; ISO PMID:25711798 | treatment, ISO PMID:18772347
- SMURF1 (SMAD specific E3 ubiquitin protein ligase 1): EXP from CTD PMID:30158054
- CHRM5 (cholinergic receptor muscarinic 5): EXP from CTD PMID:12154229
- SMAD1 (SMAD family member 1): EXP from CTD PMID:30158054
- GUCY1A1 (guanylate cyclase 1 soluble subunit alpha 1): severity, ISO PMID:23113297
- ADORA2A (adenosine A2a receptor): EXP from CTD PMID:14756803
- FOS (Fos proto-oncogene, AP-1 transcription factor subunit): EXP from CTD PMID:15196791
- RUNX2 (RUNX family transcription factor 2): EXP from CTD PMID:30158054
- GRIN3A (glutamate ionotropic receptor NMDA type subunit 3A): treatment, ISO PMID:34413203
- GAD1 (glutamate decarboxylase 1): severity, IAGP PMID:19111404 | sexual dimorphism, ISO PMID:15976529
- DRD2 (dopamine receptor D2): EXP from CTD PMID:17189962
- DRD1 (dopamine receptor D1): ISO PMID:20435100
- NOS2 (nitric oxide synthase 2): EXP from CTD PMID:19751225
- PRL (prolactin): EXP from CTD PMID:9037573 | treatment, IEP PMID:6932063
- ADCY1 (adenylate cyclase 1): EXP from CTD PMID:16914643
- GUCY1B1 (guanylate cyclase 1 soluble subunit beta 1): severity, ISO PMID:23113297
- HTR2C (5-hydroxytryptamine receptor 2C): EXP from CTD PMID:17105947; ISO PMID:26031442
- OPRD1 (opioid receptor delta 1): EXP from CTD PMID:2415332; IAGP PMID:37146669
- CHRNB4 (cholinergic receptor nicotinic beta 4 subunit): EXP from CTD PMID:15537871
- AGO2 (argonaute RISC catalytic component 2): ISO PMID:23927484
- CHRNB2 (cholinergic receptor nicotinic beta 2 subunit): EXP from CTD PMID:18184829
- HSP90AA1 (heat shock protein 90 alpha family class A member 1): ISO PMID:22860061
- HTR1A (5-hydroxytryptamine receptor 1A): IAGP PMID:19060480
- MMP9 (matrix metallopeptidase 9): EXP from CTD PMID:20519536
- SLC6A4 (solute carrier family 6 member 4): EXP from CTD PMID:17000009
- GAD2 (glutamate decarboxylase 2): ISO PMID:15976529
- NPY2R (neuropeptide Y receptor Y2): EXP from CTD PMID:18828811
- NGF (nerve growth factor): IDA PMID:21392176; IEP PMID:18639986; ISO PMID:16252071
- CRP (C-reactive protein): EXP from CTD PMID:12858318
- PTGER3 (prostaglandin E receptor 3): treatment, ISO PMID:10708732
- NTRK2 (neurotrophic receptor tyrosine kinase 2): ISO PMID:29139560
- GNAI1 (G protein subunit alpha i1): EXP from CTD PMID:12199159
- REN (renin): EXP from CTD PMID:28415
- FOSB (FosB proto-oncogene, AP-1 transcription factor subunit): ISO PMID:20438612
- NPY (neuropeptide Y): EXP from CTD PMID:16952158
- GRIA1 (glutamate ionotropic receptor AMPA type subunit 1): EXP from CTD PMID:11404432; ISO PMID:18924138; ISO PMID:19084907 | ameliorates, ISO PMID:12511956
- CCKBR (cholecystokinin B receptor): EXP from CTD PMID:11880531
- MAPK3 (mitogen-activated protein kinase 3): EXP from CTD PMID:17549049; ISO PMID:23035088; ISO PMID:25711798 | treatment, ISO PMID:18772347
- OPRK1 (opioid receptor kappa 1): EXP from CTD PMID:20232057; ISO PMID:30075159 | treatment, ISO PMID:22515275
- GRIN2A (glutamate ionotropic receptor NMDA type subunit 2A): EXP from CTD PMID:12878694 | severity, ISO PMID:23113297
- PER3 (period circadian regulator 3): EXP from CTD PMID:20738730
- HRH1 (histamine receptor H1): EXP from CTD PMID:8870037
- NPTX2 (neuronal pentraxin 2): EXP from CTD PMID:19084905
- ADCY8 (adenylate cyclase 8): EXP from CTD PMID:16914643
- HCRTR1 (hypocretin receptor 1): EXP from CTD PMID:20667500
- PER2 (period circadian regulator 2): EXP from CTD PMID:20434889
- GRIN2B (glutamate ionotropic receptor NMDA type subunit 2B): severity, ISO PMID:23113297
- TACR1 (tachykinin receptor 1): EXP from CTD PMID:7692360

Further genes annotated to more specific terms (43):
- TDO2 (tryptophan 2,3-dioxygenase)
- TRPV1 (transient receptor potential cation channel subfamily V member 1)
- NPY5R (neuropeptide Y receptor Y5)
- NR3C2 (nuclear receptor subfamily 3 group C member 2)
- TNF (tumor necrosis factor)
- GAL (galanin and GMAP prepropeptide)
- PTGS2 (prostaglandin-endoperoxide synthase 2)
- EGR1 (early growth response 1)
- NPY1R (neuropeptide Y receptor Y1)
- CYP2B6 (cytochrome P450 family 2 subfamily B member 6)
- GDNF (glial cell derived neurotrophic factor)
- CACNA1D (calcium voltage-gated channel subunit alpha1 D)
- GRIN2C (glutamate ionotropic receptor NMDA type subunit 2C)
- FKBP5 (FKBP prolyl isomerase 5)
- TAT (tyrosine aminotransferase)
- GALR1 (galanin receptor 1)
- CRY2 (cryptochrome circadian regulator 2)
- TPH2 (tryptophan hydroxylase 2)
- CRY1 (cryptochrome circadian regulator 1)
- CARTPT (CART prepropeptide)
- TLR2 (toll like receptor 2)
- BMAL1 (basic helix-loop-helix ARNT like 1)
- GABRA1 (gamma-aminobutyric acid type A receptor subunit alpha1)
- SLC6A3 (solute carrier family 6 member 3)
- GFRA1 (GDNF family receptor alpha 1)
- CALM1 (calmodulin 1)
- GRIN1 (glutamate ionotropic receptor NMDA type subunit 1)
- SLC1A2 (solute carrier family 1 member 2)
- BAD (BCL2 associated agonist of cell death)
- DBI (diazepam binding inhibitor, acyl-CoA binding protein)
- SRC (SRC proto-oncogene, non-receptor tyrosine kinase)
- CALM2 (calmodulin 2)
- IL6 (interleukin 6)
- CRHBP (corticotropin releasing hormone binding protein)
- DRD4 (dopamine receptor D4)
- SLC29A1 (solute carrier family 29 member 1 (Augustine blood group))
- CYP2C19 (cytochrome P450 family 2 subfamily C member 19)
- GRIN2D (glutamate ionotropic receptor NMDA type subunit 2D)
- CALM3 (calmodulin 3)
- FYN (FYN proto-oncogene, Src family tyrosine kinase)
- CCK (cholecystokinin)
- CLOCK (clock circadian regulator)
- GABRG2 (gamma-aminobutyric acid type A receptor subunit gamma2)

Identifier: DOID:0060001
Synonyms: Drug Withdrawal Symptom; drug withdrawal symptoms; Substance Withdrawal Syndrome; Substance Withdrawal Syndromes; Withdrawal Symptom; withdrawal symptoms
Parent terms: is a substance-related disorder
Child terms with annotated genes: alcohol withdrawal syndrome (47); opiate withdrawal syndrome (32); nicotine withdrawal syndrome (2); neonatal abstinence syndrome (6)
